Organism: Mus musculus
Source: miEAA, GO Annotations indirect mature

microRNAs (63):
mmu-miR-1930-5p, mmu-miR-211-5p, mmu-miR-369-3p, mmu-miR-9-5p, mmu-miR-106b-5p, mmu-miR-3473a, mmu-miR-19b-3p, mmu-miR-1958, mmu-miR-93-5p, mmu-miR-200a-3p, mmu-miR-34c-5p, mmu-miR-669c-3p, mmu-miR-466q, mmu-miR-3572-3p, mmu-miR-465c-3p, mmu-miR-465a-3p, mmu-miR-200c-3p, mmu-miR-329-3p, mmu-miR-466i-5p, mmu-miR-5107-5p, mmu-miR-743a-3p, mmu-miR-204-5p, mmu-miR-429-3p, mmu-miR-449a-5p, mmu-miR-17-5p,
mmu-miR-343, mmu-miR-882, mmu-miR-301b-3p, mmu-miR-374b-5p, mmu-miR-362-3p, mmu-miR-201-5p, mmu-miR-20b-5p, mmu-miR-671-5p, mmu-miR-376c-3p, mmu-miR-449c-5p, mmu-miR-741-3p, mmu-miR-7b-5p, mmu-miR-449b, mmu-miR-106a-5p, mmu-miR-1943-5p, mmu-miR-466k, mmu-miR-466m-3p, mmu-miR-3062-5p, mmu-miR-467f, mmu-miR-34a-5p, mmu-miR-1952, mmu-miR-872-5p, mmu-miR-743b-3p, mmu-miR-455-3p, mmu-miR-466d-5p,
mmu-miR-200b-3p, mmu-miR-1894-5p, mmu-miR-185-5p, mmu-miR-466f-3p, mmu-miR-466n-3p, mmu-miR-466l-5p, mmu-miR-465b-3p, mmu-miR-466o-3p, mmu-miR-34b-5p, mmu-miR-20a-5p, mmu-miR-3059-5p, mmu-miR-24-3p, mmu-miR-149-5p

microRNA set: sialyltransferase activity (GO:0008373)
